Psoriatic Arthritis
Homo sapiens, miEAA, HMDD precursor

microRNAs (3):
- hsa-mir-424
- hsa-mir-15a
- hsa-mir-146a
